# regulation of calcium ion transport

Organism: Drosophila melanogaster
Source: Gene Ontology annotations
Aspect: biological process
Evidence codes: IDA direct assay

Any process that modulates the frequency, rate or extent of the directed movement of calcium ions into, out of or within a cell, or between cells, by means of some agent such as a transporter or pore.

Genes annotated directly (2):
- Fkbp59 (FK506-binding protein 59kD): involved in, IDA PMID:11514552
- Stim (Stromal interaction molecule): involved in, IDA PMID:15866891

Further genes annotated to more specific terms (13):
Cnx99A homer CG32086 CG33490 Fkbp12 CapaR CG33489 porin Orai AdoR Usp2 cac Ent2

Identifier: GO:0051924
Synonyms: regulation of calcium transport
Parent terms: is a regulation of metal ion transport
Regulates: regulates calcium ion transport
Child terms with annotated genes: negative regulation of calcium ion transport (4); positive regulation of calcium ion transport (3); regulation of calcium ion import (2); regulation of calcium ion transmembrane transport (4); regulation of store-operated calcium entry (4)
